Organism: Homo sapiens
Source: Enrichr library BioPlex 2017
Set type: proteins that physically interact with the named protein or belong to its complex
Resource: http://bioplex.hms.harvard.edu/

Genes (16):
LIPG, TMED4, TMED5, ATP8B2, ATP9A, ATP12A, CHST8, USP22, FGFRL1, OSBPL6, DNAJC30, PNPT1, TMED3, TMED1, GOLGB1, TMED7

Gene list: TMED2
